microRNA set: Becn1
Species: Mus musculus
Database: miEAA, miRTarBase mature

microRNAs (2):
mmu-miR-30e-5p, mmu-miR-142a-5p
